# myotome

Organism: Danio rerio
Source: FishEnrichr library Phenotype GeneRIF
Set type: genes linked to the term through PubMed papers that mention both

Genes (11):
- meox1 (mesenchyme homeobox 1)
- pax7b (paired box 7b)
- pou5f3 (POU domain, class 5, transcription factor 3)
- mmp11a (matrix metallopeptidase 11a)
- mespba (mesoderm posterior ba)
- ripply1 (ripply transcriptional repressor 1)
- dmd (dystrophin)
- pax7a (paired box 7a)
- crebbp
- mmp11b (matrix metallopeptidase 11b)
- tbx16l (T-box transcription factor 16, like)
